HIVEP2 (Homo sapiens): relations recorded in MSigDB transcription factor motif sets

HIVEP2 has its expression controlled by ETS2; HSF1; HSF2; PITX2; TEF; ZEB1.